Organism: Homo sapiens
Source: Enrichr library GTEx Tissues V8 2023
Set type: genes expressed above or below average in a tissue or tissue sample
Resource: https://gtexportal.org/home/

Up-regulated or higher (100):
AGFG2, ALDH1A3, AMTN, ANKRD36C, AZGP1, BACE2, BARX2, BIK, C6orf58, CBR3, CCDC15, CCDC160, CCL28, CD24, CEP41, CES5A, CHST9, CLDN10, CRACR2A, CRACR2B, CRISP3, DEFB1, DMRTA1, DNASE2B, DUSP23,
EHF, ELF5, ENPP3, ENTPD3, FAM3D, FBN3, FDCSP, FUT2, FUT6, GALNT4, GDF5, GLYATL2, HTR3A, KCNN4, KRT23, KRT3, KRT7, LPO, LRRC26, LYZ, MGAM2, MLPH, MMP7, MUC16, MUC19,
MUC7, MYO5B, NAALADL2, NKX1-2, NKX2-6, NXPE2, ODAM, OR9G4, OTX1, PANX3, PDZK1IP1, PGCKA1, PIGR, PIP, PLEKHS1, PLPP2, PROM1, PRR4, PRSS8, PTH2R, RAD51B, RHCE, RHD, RNASE8, SCGB3A1,
SERINC2, SH3BP4, SLC28A3, SLC31A2, SLC37A2, SLC6A14, SLITRK6, SLPI, SOX4, SPINT1, SVOPL, TACSTD2, TCN1, TGFB2, TIGD2, TMED3, TMEM200C, TNFRSF11A, TNFSF10, TRPV4, VTCN1, WWC1, ZG16B, ZNF552, ZSWIM4

Gene list: Minor Salivary Gland Female 20-29
